Iron Overload
Homo sapiens, Harmonizome dataset HuGE Navigator Gene-Phenotype Associations

Set type: phenotype
Association: gene-phenotype associations by automated GWAS curation
Measurement: genetic association by text-mining

Genes (81):
ABCB7 ACO1 ADAM12 ALAS2 APOE B2M BACH1 BMP2 BMP4 BMP6 BTBD9 CALR CD163 CP CUBN CYBRD1 DHCR7 EIF2AK1 EPAS1 EXOC6 F2 F5 FLVCR1 FTH1 FTL
FURIN FXN GAST GDF15 GDF2 GSTM1 GSTP1 GSTT1 HAMP HBA1 HBB HEPHL1 HFE HIF1A HJV HLA-A HLA-B HMOX1 HMOX2 HP HPX IL1A IL1B IL6 IL6R
IREB2 JAK2 LCN2 MCOLN1 MON1A MPO NEO1 PGRMC1 PGRMC2 PICALM SERPINA1 SERPINE1 SLC11A2 SLC22A12 SLC25A37 SLC39A14 SLC40A1 SLC46A1 SMAD1 SMAD4 SMAD5 SOD2 STAT5B STEAP3 TBPL1
TF TFR2 TFRC TMPRSS6 TNF UGT1A6
